3,8'-BIAPIGENIN
Homo sapiens, DGIdb

Targets (14):
- BLM (BLM RecQ like helicase): DTC
- POLK (DNA polymerase kappa): DTC
- FEN1 (flap structure-specific endonuclease 1): DTC
- MAPT (microtubule associated protein tau): DTC
- RAPGEF3 (Rap guanine nucleotide exchange factor 3): DTC
- RECQL (RecQ like helicase): DTC
- KDM4A (lysine demethylase 4A): DTC
- BAZ2B (bromodomain adjacent to zinc finger domain 2B): DTC
- WRN (WRN RecQ like helicase): DTC
- POLI (DNA polymerase iota): DTC
- POLB (DNA polymerase beta): DTC
- POLH (DNA polymerase eta): DTC
- SUMO1 (small ubiquitin like modifier 1): DTC
- APEX1 (apurinic/apyrimidinic endodeoxyribonuclease 1): DTC
